ZNF837 (zinc finger protein 837)
Homo sapiens, ChEA3 tissue library, lymphatic

Content: genes co-expressed with the factor in samples of this tissue

Co-expressed genes (300):
TAF6L, C8orf82, CDC34, TPGS1, ZNF787, PTGES2, DOHH, MAP2K2, RETREG2, TMEM129, STK11, PTDSS2, NAGLU, ENDOG, PEX6, ZFTRAF1, ZNF579, RFNG, ABHD8, POLRMT, FBXW5, FBXL6, FIZ1, MYPOP, ANTKMT,
MBD3, PGAP6, VPS4A, TSR3, ARMC6, FAM174C, VPS37D, DVL1, STX10, KIFC2, ENTR1, DUS1L, BTBD6, SHARPIN, ECI1, HGH1, NAGPA, MOGS, PHETA1, IRF2BP1, TRAP1, HRAS, MPND, SELENOO, TMEM250,
AVEN, FASTK, SDF4, CACTIN, ATAD3B, CPTP, LRRC47, ZNF444, KYAT1, PRKCSH, TMEM203, PSMD3, SPATA25, CYC1, NCLN, GLI4, STK25, DUS3L, PIGQ, AMDHD2, CENPB, SPR, SLC25A15, PPP4C, SLC27A4,
ASPSCR1, ZNF768, SLC66A2, GPAT4, EMC10, VARS1, ZNF598, UBALD1, IGSF8, ALDH16A1, CYBA, AKR7A2, SMG5, SLC38A10, QTRT1, MRPL41, CLUH, SLC25A1, POLR2C, SLX9, CTBP1, MAP3K10, IDUA, BTBD2, KCTD17,
PRR22, MPST, B3GALT6, DAPK3, ZNF512B, TMUB1, DOK4, MAF1, SLC33A2, CTU2, RP11-927P21.4, GTPBP6, FPGS, ISOC2, TRAF7, MRPS34, PCBP4, SUMF2, KIAA2013, UBAC1, MARCHF2, WDR13, ZNF428, PPP1R37, ARFGAP1,
NSMF, RAB11FIP3, TTLL12, SCRIB, BAP1, TELO2, PKN1, YIF1A, THEM6, NAXD, CSNK1G2, TAOK2, TMEM259, TRIR, PIM3, AC007325.4, ABHD16B, FBXL9P, NPLOC4, CTB-50L17.10, TNIP2, CCDC106, UBXN6, LONP1, RAB5IF,
CRYBB3, TPRN, BOP1, RPS6KA4, C1QTNF12, NFKBIL1, METRN, TGFBR3L, EVA1A, ABHD17A, MGAT4B, NAPRT, ANKS6, DDX54, RP11-347C12.12, TMEM198, HSD17B2, IRAK1, PPP6R2, CAPN15, GPX1, COL18A1, GTPBP3, ZNF524, MAPK12,
PPP1R26, MAP3K11, ESRRA, LRRC73, SENP3, CAMSAP3, IFRD2, COG4, SMARCD2, PRKACA, ATP5F1D, FBXL15, UCN, CLDN5, NELFB, TRIM65, CDIPT, TIMM44, RP11-5A19.5, NR2F6, RER1, AURKAIP1, SLC67A1, RETSAT, SNRNP70,
TOLLIP, SLC17A9, TMEM161A, MMP15, TYSND1, ACADS, KB-226F1.4, NECAB3, SSBP4, LZTR1, PYCR3, GIPC1, SARS2, SURF1, COMTD1, PEPD, PRPF19, MTCH1, OGFOD3, TSNAXIP1, ASL, HES4, GADD45GIP1, HMGCL, MRPL23,
AKAP8L, RAB17, FBXL8, NOC2L, CDK9, TAFA5, FAHD1, ABCC2, IER5L, CHCHD10, MTG2, POR, FNDC4, GCKR, DRD4, ZNHIT1, SCAF1, BAG6, RNF208, PARP10, DNPH1, ATAD3A, NT5C3B, PCYT2, OGFR,
YKT6, SREBF1, PIN1, CYP2C18, WDR5, RNPEP, TMEM150A, APOC1, MACROD1, SLC2A4RG, FAM50A, MRPL4, HPCAL1, ADCK5, ATP13A1, PACS2, USP5, ANKRD24, ENTPD6, ASGR1, ARID3C, NMRAL1, GFUS, TUBGCP2, AC009963.3,
EIF3B, SLC45A1, DECR2, ADAMTS13, ERLN, MSRB2, MCRIP2, GNPTG, ARPC1A, CRCP, NPM3, STARD10, FAM20C, NRTN, PXMP2, GALK1, SCAMP4, ZBTB22, DPP7, ANAPC2, NPEPL1, MRPL12, TIGD5, GRAMD4, CC2D1A
